Set: krt10
Organism: Homo sapiens
Source: Harmonizome dataset GeneRIF Biological Term Annotations
Set type: biological term
Association: gene-biological term associations from literature-supported statements describing functions of genes
Measurement: association by literature curation
keratin 10, type I. This gene encodes a member of the type I (acidic) cytokeratin family, which belongs to the superfamily of intermediate filament (IF) proteins. Keratins are heteropolymeric structural proteins which form the intermediate filament. These filaments, along with actin microfilaments and microtubules, compose the cytoskeleton of epithelial cells. Mutations in this gene are associated with epidermolytic hyperkeratosis. This gene is located within a cluster of keratin family members on chromosome 17q21. [provided by RefSeq, Jul 2008] (NCBI Entrez Gene Database, 3858)

Genes (3):
PTEN, KRT1, KRT10
